# abnormality of the pericardium

Organism: Homo sapiens
Source: Harmonizome dataset HPO Gene-Disease Associations
Set type: phenotype
Association: gene-phenotype associations by mapping disease genes to disease phenotypes
Measurement: association by data aggregation

An abnormality of the pericardium, i.e., of the fluid filled sac that surrounds the heart and the proximal ends of the aorta, vena cava, and the pulmonary artery. (Human Phenotype Ontology, HP_0001697)

Genes (36):
TREX1 HBA2 PRG4 SCARB2 DNASE1L3 CTLA4 PMM2 STAT4 HLA-B NOD2 ABCC9 PTPN14 HBA1 EXT2 IL23R EXT1 FAT4 TSC2 IL12RB2 PTPN22 IL6 TNFRSF1A LMNA SNAP29 C4A
HLA-DPB1 TRIM37 TSC1 GBA1 MIF TLR4 PRTN3 MEFV CCBE1 IL10 SMAD4

Link: http://compbio.charite.de/hpoweb/showterm?id=HP:0001697
